Relations of Homo sapiens ASF1A in MSigDB transcription factor motif sets, through Pathway Commons

ASF1A has its expression controlled by NFIL3; NR3C1; POU1F1; PRRX2.